SMOOTH-SURFACE CARIES
Homo sapiens, Enrichr library GWAS Catalog 2025

Set type: genes mapped to variants associated with a trait
Resource: https://www.ebi.ac.uk/gwas

Genes (28):
BBS9 RPS6KA2 IPO5 KPNA4 BPIFA1 AJAP1 ANKRD17 LSM5 CXCR2 FERMT1 TSHR CHM CXCR1 BPIFA2 IRAK3 SIPA1L2 FBXO15 KIF6 SH2D4A C1GALT1 ARHGAP15 AAMP RNASET2 DRD3 ITPR2
CAVIN3 ITGAL TXNDC16
